Organism: Mus musculus
Source: Mouse Genome Informatics, Mammalian Phenotype annotations of single-gene genotypes

Genes whose perturbation gives this phenotype (3):
- Arv1 (ARV1 homolog, fatty acid homeostasis modulator): Arv1<tm1.2Geno>/Arv1<tm1.2Geno> PMID:29491146
- Cdipt (CDP-diacylglycerol--inositol 3-phosphatidyltransferase): Cdipt<tm1b(EUCOMM)Wtsi>/Cdipt<+>
- Pcmt1 (protein-L-isoaspartate (D-aspartate) O-methyltransferase 1): Pcmt1<tm1Shs>/Pcmt1<tm1Shs> PMID:9482793

Phenotype: decreased circulating lactate dehydrogenase level
reduced blood level of the tetrameric enzyme that, along with the coenzyme NAD+, catalyzes the interconversion of lactate and pyruvate; measurements of circulating levels are used clinically as a diagnostic indicator of tissue breakdown, some forms of cancer or particular infection types
Identifier: MP:0011972
Synonyms: decreased circulating LDH level
Parent terms: is a decreased lactate dehydrogenase level; is a abnormal circulating lactate dehydrogenase level; is a decreased circulating enzyme level
